GO term: spermine catabolic process
Species: Xenopus tropicalis
Database: Gene Ontology annotations
Description: The chemical reactions and pathways resulting in the breakdown of spermine, a polybasic amine found in human sperm, in ribosomes and in some viruses and involved in nucleic acid packaging.
Identifier: GO:0046208
Synonyms: spermine breakdown; spermine catabolism; spermine degradation
Parent terms: is a polyamine catabolic process; is a spermine metabolic process
Aspect: biological process
Evidence codes: IBA biological aspect of ancestor; IEA electronic annotation

Genes annotated directly (1):
- smox (spermine oxidase): acts upstream of or within, IEA | involved in, IBA
